calcium-dependent protein serine/threonine phosphatase regulator activity
Aspergillus nidulans FGSC A4, Gene Ontology annotations

Binds to and modulates of the activity of the enzyme calcium-dependent protein serine/threonine phosphatase.

Identifier: GO:0008597
Parent terms: is a protein phosphatase regulator activity
Aspect: molecular function
Evidence codes: IBA biological aspect of ancestor

Genes annotated directly (2):
- cnaB (calcineurin regulatory subunit B): enables, IBA
- cbpA (protein rcnA): enables, IBA
